Gene set: GOBP_SOMATIC_MOTOR_NEURON_DIFFERENTIATION
Species: Mus musculus
Database: MSigDB 2026.2.Mm, GO biological process
Description: somatic motor neuron differentiation
Exact source: GO:0021523

Members (8):
Akt1, Arhgap36, Cln8, Lhx3, Lhx4, Phox2a, Shh, Tctn1
